GO term: response to insecticide
Species: Caenorhabditis elegans
Database: Gene Ontology annotations
Description: Any process that results in a change in state or activity of a cell or an organism (in terms of movement, secretion, enzyme production, gene expression, etc.) as a result of an insecticide stimulus. Insecticides are chemicals used to kill insects.
Identifier: GO:0017085
Parent terms: is a response to toxic substance
Aspect: biological process
Evidence codes: IMP mutant phenotype

Genes annotated directly (1):
- str-217 (G-protein coupled receptor str-217): involved in, IMP PMID:30258230
